# PMC3780530-jcmm0017-0976-SD4.docx-2-EGFR EGFR

Organism: Homo sapiens
Source: Enrichr library Rummagene kinases
Set type: gene sets mined from supplementary tables of open-access papers
Resource: https://rummagene.com/

Genes (13):
FOS, CDX1, JUNB, ICAM1, JUN, CDKN1A, ODC1, GYS1, EGR1, EGFR, CDK2, CEBPB, KLK1

Study: PMC3780530
